Set: PMC7474398 F6
Species: Homo sapiens
Database: Enrichr library PFOCR Pathways 2023
Study: PMC7474398
Set type: genes read from a pathway figure of a published paper
Resource: https://pfocr.wikipathways.org/

Genes (37):
ADRB2, BAD, BCL2, C2, CD14, CHRM2, CHUK, EGF, EGFR, ELL, GNAS, GNE, GRB2, IL6, JUN, LBP, MAPK14, MDM2, MPI, MYC, MYD88, NOS2, NOS3, PAM, PLN,
PTEN, RAC1, RXRA, SRF, TAB1, TAB2, TIRAP, TLR2, TLR4, TNF, TRAF2, TRAF6
